microRNA set: MAP kinase tyrosine/serine/threonine phosphatase activity (GO:0017017)
Species: Homo sapiens
Database: miEAA, GO Annotations indirect mature

microRNAs (329):
hsa-miR-3689a-3p, hsa-miR-4791, hsa-miR-130b-5p, hsa-miR-6758-5p, hsa-miR-375-3p, hsa-miR-3165, hsa-miR-3686, hsa-miR-372-3p, hsa-miR-606, hsa-miR-335-5p, hsa-miR-520a-3p, hsa-miR-32-5p, hsa-miR-4693-5p, hsa-miR-659-3p, hsa-miR-4659b-3p, hsa-miR-4662a-5p, hsa-miR-6784-3p, hsa-miR-342-3p, hsa-miR-4666a-3p, hsa-miR-520b-3p, hsa-miR-17-5p, hsa-miR-6734-3p, hsa-miR-4458, hsa-miR-6782-3p, hsa-miR-4685-3p,
hsa-miR-3154, hsa-miR-5002-5p, hsa-miR-605-5p, hsa-miR-100-3p, hsa-miR-6866-3p, hsa-miR-26a-5p, hsa-miR-1234-3p, hsa-miR-27a-3p, hsa-miR-6818-5p, hsa-miR-20b-5p, hsa-miR-1324, hsa-miR-4723-5p, hsa-miR-4780, hsa-miR-519d-3p, hsa-miR-6799-5p, hsa-miR-3158-5p, hsa-miR-6783-5p, hsa-miR-7151-5p, hsa-miR-4524a-3p, hsa-let-7d-5p, hsa-miR-374a-5p, hsa-miR-5088-3p, hsa-miR-302a-5p, hsa-miR-298, hsa-miR-218-1-3p,
hsa-miR-512-5p, hsa-miR-7706, hsa-miR-6127, hsa-miR-4738-3p, hsa-miR-4668-5p, hsa-miR-3924, hsa-miR-4264, hsa-miR-101-3p, hsa-miR-222-5p, hsa-miR-4434, hsa-miR-6780b-3p, hsa-miR-181a-5p, hsa-miR-627-3p, hsa-miR-1185-2-3p, hsa-miR-510-5p, hsa-miR-223-5p, hsa-miR-4519, hsa-miR-1277-3p, hsa-miR-6856-5p, hsa-miR-4716-3p, hsa-miR-6802-3p, hsa-miR-302e, hsa-miR-4531, hsa-miR-1233-5p, hsa-miR-29c-3p,
hsa-miR-4306, hsa-miR-6778-5p, hsa-let-7e-5p, hsa-miR-4644, hsa-miR-190a-3p, hsa-miR-302a-3p, hsa-miR-3194-5p, hsa-miR-4756-5p, hsa-miR-4271, hsa-miR-450a-5p, hsa-miR-192-3p, hsa-miR-4270, hsa-miR-98-5p, hsa-miR-4311, hsa-miR-21-5p, hsa-miR-181b-5p, hsa-miR-6867-5p, hsa-miR-4755-5p, hsa-miR-670-3p, hsa-miR-924, hsa-miR-129-5p, hsa-miR-181c-5p, hsa-miR-3157-3p, hsa-miR-1178-3p, hsa-let-7f-1-3p,
hsa-miR-6780a-5p, hsa-let-7c-5p, hsa-miR-3689d, hsa-miR-4796-3p, hsa-miR-361-3p, hsa-miR-4753-3p, hsa-miR-520c-3p, hsa-miR-6883-3p, hsa-miR-6818-3p, hsa-miR-4729, hsa-let-7a-5p, hsa-miR-6817-3p, hsa-miR-623, hsa-miR-106b-5p, hsa-miR-4728-5p, hsa-miR-211-5p, hsa-miR-182-3p, hsa-miR-16-1-3p, hsa-miR-7110-3p, hsa-miR-302b-3p, hsa-let-7g-5p, hsa-miR-4437, hsa-miR-5011-5p, hsa-miR-874-3p, hsa-miR-190b-5p,
hsa-miR-6754-5p, hsa-miR-367-3p, hsa-miR-6873-3p, hsa-miR-194-3p, hsa-miR-95-3p, hsa-let-7f-2-3p, hsa-miR-4742-3p, hsa-miR-4500, hsa-miR-129-2-3p, hsa-miR-302d-3p, hsa-miR-6731-5p, hsa-miR-603, hsa-miR-373-3p, hsa-miR-410-3p, hsa-miR-625-5p, hsa-miR-152-5p, hsa-miR-4289, hsa-miR-627-5p, hsa-miR-1910-5p, hsa-miR-6779-5p, hsa-miR-6780b-5p, hsa-miR-568, hsa-miR-3148, hsa-miR-5692c, hsa-miR-4516,
hsa-miR-381-3p, hsa-miR-106a-5p, hsa-miR-26b-5p, hsa-miR-1321, hsa-miR-6134, hsa-miR-4724-3p, hsa-miR-6077, hsa-miR-24-3p, hsa-miR-3689b-3p, hsa-let-7a-3p, hsa-miR-200c-3p, hsa-miR-320a-3p, hsa-miR-6760-5p, hsa-miR-186-5p, hsa-miR-5197-3p, hsa-miR-142-5p, hsa-miR-192-5p, hsa-let-7b-3p, hsa-miR-202-3p, hsa-miR-302b-5p, hsa-miR-124-3p, hsa-miR-6793-3p, hsa-miR-6749-3p, hsa-miR-7106-5p, hsa-miR-3163,
hsa-miR-300, hsa-miR-3912-5p, hsa-miR-377-3p, hsa-miR-5584-5p, hsa-miR-4659a-3p, hsa-miR-3689c, hsa-miR-4776-3p, hsa-miR-185-5p, hsa-miR-3609, hsa-miR-6849-3p, hsa-miR-4678, hsa-miR-3124-3p, hsa-miR-6507-3p, hsa-miR-3667-3p, hsa-miR-4640-5p, hsa-miR-4639-5p, hsa-miR-4725-3p, hsa-miR-7111-5p, hsa-miR-25-3p, hsa-miR-302c-3p, hsa-miR-5195-3p, hsa-miR-575, hsa-let-7f-5p, hsa-miR-3197, hsa-miR-4510,
hsa-miR-642b-5p, hsa-miR-190a-5p, hsa-miR-3201, hsa-miR-1292-5p, hsa-miR-93-5p, hsa-miR-5193, hsa-miR-1249-5p, hsa-miR-6795-5p, hsa-miR-7845-5p, hsa-miR-33a-5p, hsa-miR-29b-3p, hsa-miR-660-3p, hsa-miR-4446-5p, hsa-miR-6797-5p, hsa-miR-940, hsa-miR-4726-5p, hsa-miR-4768-3p, hsa-miR-7107-5p, hsa-miR-6873-5p, hsa-miR-3664-3p, hsa-miR-6129, hsa-miR-6864-5p, hsa-miR-203a-3p, hsa-miR-5088-5p, hsa-miR-30b-3p,
hsa-miR-4287, hsa-miR-130b-3p, hsa-miR-455-3p, hsa-miR-6895-5p, hsa-miR-580-3p, hsa-miR-548c-3p, hsa-miR-6862-3p, hsa-miR-20a-5p, hsa-miR-4705, hsa-miR-33b-5p, hsa-miR-122-5p, hsa-miR-4789-5p, hsa-miR-374b-5p, hsa-miR-6072, hsa-miR-3175, hsa-miR-6859-5p, hsa-miR-760, hsa-miR-4328, hsa-miR-27b-3p, hsa-miR-5590-3p, hsa-miR-6887-5p, hsa-miR-3125, hsa-miR-3179, hsa-miR-4528, hsa-miR-6880-5p,
hsa-miR-5698, hsa-miR-3916, hsa-miR-8059, hsa-miR-4290, hsa-miR-5692b, hsa-miR-188-5p, hsa-miR-363-3p, hsa-miR-5196-3p, hsa-miR-6089, hsa-miR-3677-5p, hsa-miR-6792-3p, hsa-miR-6894-5p, hsa-miR-4485-3p, hsa-miR-216b-3p, hsa-miR-6794-5p, hsa-miR-4695-5p, hsa-miR-6133, hsa-miR-2114-5p, hsa-miR-29a-3p, hsa-miR-92b-3p, hsa-miR-181d-5p, hsa-miR-129-1-3p, hsa-miR-4691-5p, hsa-miR-520e-3p, hsa-miR-513a-5p,
hsa-miR-567, hsa-miR-98-3p, hsa-miR-597-3p, hsa-miR-634, hsa-miR-8485, hsa-miR-125b-5p, hsa-miR-340-5p, hsa-miR-3121-5p, hsa-miR-548ah-5p, hsa-miR-7854-3p, hsa-miR-1273h-5p, hsa-miR-8085, hsa-miR-6891-3p, hsa-miR-7515, hsa-miR-520d-3p, hsa-miR-4475, hsa-miR-8071, hsa-miR-922, hsa-let-7i-5p, hsa-miR-4676-5p, hsa-miR-369-3p, hsa-miR-4739, hsa-miR-302d-5p, hsa-miR-3529-3p, hsa-miR-4318,
hsa-miR-511-3p, hsa-let-7b-5p, hsa-miR-526b-3p, hsa-miR-92a-3p, hsa-miR-4530, hsa-miR-297, hsa-miR-204-5p, hsa-miR-145-5p, hsa-miR-6785-5p, hsa-miR-6130, hsa-miR-6844, hsa-miR-149-3p, hsa-miR-3680-3p, hsa-miR-5703, hsa-miR-642a-5p, hsa-miR-22-5p, hsa-miR-6851-5p, hsa-miR-454-5p, hsa-miR-4441, hsa-miR-6870-5p, hsa-miR-1277-5p, hsa-miR-4733-3p, hsa-miR-6858-3p, hsa-miR-146a-5p, hsa-miR-1185-1-3p,
hsa-miR-6883-5p, hsa-miR-4471, hsa-miR-4433a-3p, hsa-miR-892a
